# subcortical maternal complex

Organism: Sus scrofa
Source: Gene Ontology annotations
Aspect: cellular component
Evidence codes: IBA biological aspect of ancestor; IEA electronic annotation

Comprised of at least NLRP5, OOEP, TLE6, and KHDC3/KHDC3L with evidence of additional SCMC-associated proteins that interact with one or multiple members of the core complex.

Genes annotated directly (2):
- A0A8W4FQ06: part of, IEA
- NLRP5 (NLR family pyrin domain containing 5): part of, IBA

Identifier: GO:0106333
Parent terms: is a protein-containing complex
